HUNS1
Homo sapiens, Harmonizome dataset DepMap CRISPR Gene Dependency

Plasma Cell Myeloma cell line (Cancer Dependency Map)

Link: https://depmap.org/portal/cell_line/ACH-000829
Set type: cell line
Association: gene-cell line associations by sensitivity of cell line to gene knockdown
Measurement: relative cell proliferation

Genes (757):
LINS1, CSTB, PSMB8, PXDC1, ANKRD26, AFTPH, COX8C, ZNF17, NPPB, BATF, USHBP1, RGS3, ST3GAL2, ZBTB5, HMX3, LRWD1, EXOC6, IFT122, ZC3H12A, TBCK, DOCK2, CAPZA1, RAC2, AGFG1, KIAA1671,
SLC4A3, SERPINC1, PTTG1IP, COMMD7, COL6A2, PPP1R21, KIRREL2, OXSR1, SPATA21, NCKAP1L, SLC25A32, CORO1A, LCP1, ELMO1, EDRF1, NANS, IGFALS, TTC36, ASAH2, CTBP1, RBPJ, ZNF3, CFAP100, ITSN2, TMEM65,
EID2B, WAS, BAHD1, FAM161B, GPS2, PRAP1, AP5Z1, EPS15L1, MYOCD, PASK, SELENOT, ZBED6, DENND4A, PTPN2, VAPA, KCNMB1, WDR81, RNF149, SMPD1, RUNX3, WDR91, CERT1, EMC10, AP1M1, PACS2,
PDXK, ZNF609, FOXR1, PTH1R, TMC4, PRMT2IP, HCRTR1, ANG, IL10, LUC7L, KHDC1, SLC16A13, GNE, LCE3D, TAP2, GPRIN3, HDAC11, SHMT2, ST6GALNAC4, DMXL1, CHRNE, SIX5, IL12A, NINJ2, LTB4R2,
SERPINA5, H2BC10, TMEM131L, CENPB, NCOR2, CIMIP5, TCEAL5, AXIN1, RAB21, OR2AG1, MACIR, EOMES, TRAF6, INCA1, ESAM, WASHC4, OR6C75, COMMD5, CMAS, CPSF7, OR56B1, IFT27, STK32B, ANKFY1, RFX2,
PLIN3, CROT, PPM1M, TMED1, TAOK3, CPNE7, AP5B1, KRTAP10-11, NEXN, ADD1, SLC35A1, DOCK6, SYNE3, GTF2I, NYX, MBD2, PODXL2, KCTD19, STEAP3, EBF1, MTHFD1L, ZNF317, STT3B, EPSTI1, TOR4A,
OR2M7, RC3H1, AMBP, ONECUT1, ARMC9, RALGAPB, TSPYL6, GALE, SRM, GABRD, COMMD9, CCDC106, FAXC, GALNT6, GJD4, MAGEA1, RNF113B, MZT2B, ALAD, MTHFD2, GSS, ACSS2, KRTAP13-2, SREBF2, SSC4D,
SLC17A5, OR2AG2, WFDC10A, SUMF1, TSPEAR, C2CD2L, CASQ1, SPR, ZNF24, ZNF446, GCLC, AP1B1, ZNF497, CLEC16A, SH2D5, CNR1, ZNF483, SMR3A, CDK17, HVCN1, HOXA13, FBXO7, PICALM, H1-3, BEND7,
SH3GL1, AP1G1, DNAJC7, SLC28A3, LCE2D, FLYWCH1, RAB14, CCND2, OGDHL, RB1, PAX5, COMMD8, OR2W3, SLC6A6, PDIA3, CPQ, ZDHHC19, ARL8B, GPR107, MGAT2, APBB1IP, DSC3, WDR88, CSF3R, ZNF662,
PACSIN3, SEC14L1, NCF2, DAPP1, RNF115, NAALADL2, KCNAB2, XIRP1, HEATR5B, IPO4, NFATC4, IL24, FAM229B, IRF4, GCLM, EZH2, DBP, PIF1, BORCS8, METTL23, FAM162B, OR2V2, FANCC, ICMT, ZBP1,
KCNQ5, ICAM2, AGPAT3, CDH23, SPHK2, MDH2, TRIP11, MAP3K3, CLEC17A, SEC14L4, OAZ3, AKAP9, EIPR1, RNF26, FBXL19, WASHC5, PCYT2, MAGT1, HOXD3, TCF7, HES5, NOXO1, FBXW4, JAML, ERCC4,
LGR6, MEF2C, MPZL2, TTC19, COMMD4, CCN6, PDE7A, CCNT1, WASHC3, ZCWPW1, WASHC2C, BRIP1, KRTAP19-5, ZC3H10, LY86, RGMA, GNG5, OR52J3, SLC2A7, FANCL, MNMIP1, CUL7, NSUN2, VPS8, RCHY1,
PRAM1, CD3E, IKZF3, VPS39, APOA1, PPP6R2, IPO5, ACSL4, NKX2-3, ITGB2, USP22, COMMD2, H2BC14, SLC16A5, FAM120C, ZBTB45, FANCA, SLC25A16, RGS8, RAP1A, TMEM92, MT1H, VAMP8, MPV17, OR8D4,
TTYH2, API5, GDE1, MBLAC1, ASCL1, ING5, HDDC3, KHSRP, ATF6B, GJD3, UBE2T, BSPRY, RBMS2, RAD51B, KRTAP5-5, TAF11, RAB40C, ZNF384, IFITM2, PGAM4, RMC1, SNCG, HOATZ, SLC35A2, GGCT,
SYNDIG1L, BOC, LTC4S, SLC4A4, KRTAP23-1, ACBD4, CRAMP1, KRT32, LIN7B, KRTAP10-1, PSMF1, RMDN1, CHGB, OR4D11, ATP1B2, PNRC1, CCDC74B, SPEF1, OR51E1, LLGL2, VPS50, RTP1, SPCS1, BORCS7, MUC12,
TRPV4, CYS1, RAVER2, MYT1L, HTT, AUP1, OR8A1, H4C6, F13B, PPCDC, TTC7A, LRRC56, GJC3, RAB11A, TRARG1, FEM1A, PLEKHA8, ARHGEF2, GPIHBP1, CCDC22, FLVCR1, APOC3, MBNL1, BTBD16, SNCB,
LIPT1, H1-4, ARMC10, ADGRB2, MTCH2, COLEC11, RESP18, MYOZ2, LIM2, PAGR1, EXOG, C1QTNF1, NIPSNAP3A, ZNF169, FGD5, PTH2, CCNL2, MYO7A, PLXNC1, MCHR1, VAT1, ZNF367, SDCBP, IZUMO1, FRG2C,
MAP7D1, RND1, CTSS, ATP5MGL, FOXK2, TTC29, DNAJB12, TMEM260, NBL1, QPCTL, AMBRA1, NLRP9, ALG6, LMX1A, PHKG1, RBM7, CFAP65, NEUROD2, SCN2A, GAPVD1, OR2T35, ARF6, DNAJC2, MASP1, TAPBP,
RCC2, C1GALT1, KANK2, CCDC167, ADCYAP1R1, TMEM181, MARCHF2, IREB2, ZFAT, TCEA1, TIGIT, RNASEH2A, GXYLT1, MDM4, RNF224, UAP1, TRAPPC9, HPS1, RPGRIP1, ITGA8, CHCHD3, MYF5, NMUR2, METTL21A, ZDHHC16,
BRK1, PER2, ADAM19, YPEL3, CCDC97, STK4, NUTM2F, MARCHF8, FAM163B, RERE, RBM33, ZNF394, SLC20A1, TMEM147, GSG1, RAB35, KRT71, GM2A, GALNT13, CHCHD7, UNC5C, DCAF11, MED13, PAXIP1, B3GNT4,
CASTOR2, PALB2, RAB5C, NHERF4, CXCL2, TUSC2, CTRB2, COMMD3, MMAA, CEP152, IL17RC, HHATL, TPK1, PIKFYVE, OR2M5, FAAP100, IL37, FLOT2, PCDHB12, FAM110C, CIAO2A, PPP4R4, NR2E1, CHN2, KIF13B,
ELF4, LRRC37B, ARMC6, MATR3, OR11H4, NRTN, SIGLEC8, MMP20, FANCI, EPC1, GMCL1, PLAC8, PRR32, WDR62, MTARC2, TNFRSF12A, VOPP1, RENBP, HSPB2, CHRM5, MFSD1, RIC8A, IKBKG, CALR, IFI27L2,
ZNF253, PLEKHM2, CARS2, DCBLD2, LCE1B, DHDH, SHARPIN, SERPINE3, ZNF587, CMPK2, TBX1, CFAP418, TRIM4, ME2, SETD2, OR2C3, WHR1, HDC, RBM18, SH3PXD2B, PLA2G4F, DCPS, PPP4R3B, ASB16, PTCH2,
PKNOX2, TSLIG2, MAGEB6, DENND1A, DKKL1, ARHGAP45, KDSR, PARP9, OR1Q1, PSMB11, RNF181, MYD88, DDX39A, FBLIM1, BZW1, POLG, TAS1R1, ST6GAL1, RIPOR1, BBC3, HSPA14, AKT2, FZD2, PIK3CD, NSMCE4A,
DOK2, LCE1D, KSR1, WFDC10B, PLEKHA4, CETP, RNASEH2C, PPIH, WDR45B, SLC25A38, GRIPAP1, CLPS, EIF5A2, NAAA, RRP36, CNKSR1, PLK3, TMEM87A, RABIF, SLC7A1, PRODH, RTL8C, NKIRAS2, COMMD6, ZNF518B,
CTRB1, YTHDF2, INAVA, CTC1, CNKSR2, SERP2, ZWILCH, APOBEC3G, ZBTB40, TICAM2, COA6, RARRES2, BDH2, USP4, NMNAT1, CACNB1, ZNF511, BSX, PPM1G, FEZ1, OR1E2, FANCD2, SCG5, HACL2, IKBKB,
CBLL1, DPM1, FAAH2, PIGB, ZBTB1, NLRP8, LCMT1, UROS, ZNHIT1, H3C11, FREM3, STRIP1, PF4, GCK, OR13D1, YBX2, FBXO11, OR56A3, ADGRG4, TAF13, UPK2, B4GALNT2, DARS2, TMCO5A, HSD17B2,
DSCC1, H4C9, RAB5IF, MRFAP1, TNNT2, CEPT1, LMOD1, ZBTB37, ATP6V0A1, BARHL1, FOXO3, SNRPA, GUCA2A, APOA4, IBA57, TRIM61, UBE2G2, DMBX1, H2AC7, MED16, NTF4, PIH1D1, ETV7, ANKFN1, IDUA,
LVRN, DAZL, CCDC47, SASH3, ARHGEF17, UBXN4, CDKN2AIP, ZNF468, TMEM127, SEC24A, AMACR, ADGRA3, CLSTN2, DLD, GHDC, TYRO3, MANF, CGREF1, ALG8, RNF121, DNMT3L, PCGF3, OR52E2, FOXK1, PLEKHB1,
TRIP6, DHODH, SYT7, SLC7A5, MT1X, XPNPEP3, HEMK2, IL22, SLC39A4, TAF5L, PRKAA2, PRRC2C, EIF4H, SLC25A19, DHX40, RELL1, DRAP1, SLC25A1, BRD7, GZMB, PHLDB1, PRCC, DLG2, HAVCR2, FCHO1,
CARM1, SCN9A, ZNF333, KIAA0930, MDK, GPR132, SLC22A7
